Organism: Homo sapiens
Source: Harmonizome dataset Pathway Commons Protein-Protein Interactions
Set type: interacting protein
Association: protein-protein associations from low-throughput or high-throughput protein-protein interaction data
Measurement: association by data aggregation

Genes (13):
HLA-DPA1, HLA-DQB2, HLA-DRB3, HLA-DPB1, HLA-DRB4, LNX1, CD74, HLA-DQA1, HLA-DQA2, HLA-DRB1, HLA-DRA, HLA-DRB5, HLA-DQB1

Gene set: CTSO
cathepsin O. The protein encoded by the gene is a cysteine proteinase and a member of the papain superfamily. This proteolytic enzyme is involved in cellular protein degradation and turnover. The recombinant form of this enzyme was shown to degrade synthetic peptides typically used as substrates for cysteine proteinases and its proteolytic activity was abolished by an inhibitor of cyteine proteinase. [provided by RefSeq, Jul 2008] (NCBI Entrez Gene Database, 1519)
Link: http://www.ncbi.nlm.nih.gov/gene/1519
